syndromic X-linked intellectual disability Cabezas type
Rattus norvegicus, Alliance of Genome Resources disease annotations

A syndromic X-linked intellectual disability characterized by intellectual deficit, muscle wasting, short stature, hypogonadism, and abnormal gait, with variable occurrence of prominent lower lip, kyphosis, joint hyperextensibility, tremor, decreased fine motor coordination and impaired speech that has material basis in mutation in the CUL4B gene on chromosome Xq24.

Identifier: DOID:0060822
Synonyms: Cabezas syndrome; Cabezas syndrome; syndromic X-linked mental retardation 15; Cabezas X-Linked Mental Retardation Syndrome; CUL4B-RELATED X-LINKED INTELLECTUAL DISABILITY; mental retardation, X-linked, syndromic 15 (Cabezas type); MRSS
Parent terms: is a syndromic X-linked intellectual disability; is a hypogonadism; is a Growth Disorders
Evidence codes: IEA electronic annotation

Associated genes (1):
- Cul4b (cullin 4B): implicated via orthology, IEA based on CUL4B (Hsa)
